# regulation of smoothened signaling pathway (GO:0008589)

Organism: Drosophila melanogaster
Source: FlyEnrichr library GO Biological Process GeneRIF
Set type: genes linked to the term through PubMed papers that mention both

Genes (14):
aPKC ci CkIIalpha CkIIbeta gish Gprk2 hh Hrs krz mir-5 mir-7 N smo Smurf
